Organism: Danio rerio
Source: FishEnrichr library GO Cellular Component 2018
Set type: genes annotated to a Gene Ontology cellular component

Genes (15):
- lsm7 (LSM7 homolog, U6 small nuclear RNA and mRNA degradation associated)
- luc7l (LUC7-like (S. cerevisiae))
- luc7l3 (LUC7-like 3 pre-mRNA splicing factor)
- prpf39 (PRP39 pre-mRNA processing factor 39 homolog (yeast))
- prpf40a (PRP40 pre-mRNA processing factor 40 homolog A)
- sf3a1 (splicing factor 3a, subunit 1)
- sf3a2 (splicing factor 3a, subunit 2)
- sf3b1 (splicing factor 3b, subunit 1)
- si:ch211-114c17
- snrnp70 (small nuclear ribonucleoprotein 70 (U1))
- snrpb (small nuclear ribonucleoprotein polypeptides B and B1)
- snrpg (small nuclear ribonucleoprotein polypeptide G)
- u2af2a (U2 small nuclear RNA auxiliary factor 2a)
- u2af2b (U2 small nuclear RNA auxiliary factor 2b)
- zgc:158803 (zgc:158803)

Set: U2-type prespliceosome (GO:0071004)
